# histone H4K5 deacetylase activity, hydrolytic mechanism

Organism: Schizosaccharomyces pombe
Source: Gene Ontology annotations
Aspect: molecular function
Evidence codes: IDA direct assay

Catalysis of the reaction: histone H4 N6-acetyl-L-lysine (position 5) + H2O = histone H4 L-lysine (position 5) + acetate. This reaction represents the removal of an acetyl group from lysine at position 5 of the histone H4 protein.

Genes annotated directly (1):
- clr6 (class 1 histone deacetylase Clr6): enables, IDA PMID:37459529

Identifier: GO:0180032
Parent terms: is a histone H4K deacetylase activity; is a histone deacetylase activity, hydrolytic mechanism
